# holocytochrome-c synthase activity

Organism: Sus scrofa
Source: Gene Ontology annotations
Aspect: molecular function
Evidence codes: IBA biological aspect of ancestor; IEA electronic annotation

Catalysis of the reaction: holocytochrome c = apocytochrome c + heme.

Genes annotated directly (1):
- HCCS (holocytochrome c synthase): enables, IEA; IBA

Identifier: GO:0004408
Parent terms: is a carbon-sulfur lyase activity; is a catalytic activity, acting on a protein
